GO term: SREBP-SCAP complex
Species: Danio rerio
Database: Gene Ontology annotations
Description: A protein complex formed by the association of sterol regulatory element binding protein (SREBP) and SREBP-cleavage-activating protein (SCAP) in the ER membrane; in the absence of sterols, the SREBP-SCAP complex is packaged into COPII vesicles and travels to the Golgi apparatus to be processed.
Identifier: GO:0032936
Synonyms: Sre1-Scp1 complex
Parent terms: is a membrane protein complex
Aspect: cellular component
Evidence codes: IBA biological aspect of ancestor

Genes annotated directly (1):
- scap (SREBF chaperone): part of, IBA
